microRNA set: negative regulation of protein kinase B signaling (GO:0051898)
Species: Homo sapiens
Database: miEAA, GO Annotations indirect mature

microRNAs (801):
hsa-miR-21-3p, hsa-miR-4749-3p, hsa-miR-133b, hsa-miR-4753-3p, hsa-miR-6830-5p, hsa-miR-671-5p, hsa-miR-576-3p, hsa-miR-122b-5p, hsa-miR-6129, hsa-miR-4438, hsa-miR-7703, hsa-miR-3185, hsa-miR-8081, hsa-miR-22-3p, hsa-miR-492, hsa-miR-222-3p, hsa-miR-6133, hsa-miR-3148, hsa-miR-3689b-3p, hsa-miR-5688, hsa-miR-1296-3p, hsa-miR-4651, hsa-miR-670-5p, hsa-miR-575, hsa-miR-633,
hsa-miR-548g-3p, hsa-miR-653-5p, hsa-miR-6827-5p, hsa-miR-423-5p, hsa-miR-6756-5p, hsa-miR-4650-5p, hsa-miR-497-5p, hsa-miR-765, hsa-miR-155-5p, hsa-miR-5692a, hsa-miR-128-3p, hsa-miR-4284, hsa-miR-19b-3p, hsa-miR-6726-5p, hsa-miR-15b-5p, hsa-miR-3159, hsa-miR-1972, hsa-miR-4266, hsa-miR-3974, hsa-miR-874-3p, hsa-miR-3688-5p, hsa-miR-500a-3p, hsa-miR-570-5p, hsa-miR-204-5p, hsa-miR-106b-5p,
hsa-miR-409-3p, hsa-miR-1976, hsa-miR-4430, hsa-miR-3150b-3p, hsa-miR-4694-3p, hsa-let-7c-5p, hsa-miR-92a-3p, hsa-miR-6840-3p, hsa-miR-5697, hsa-miR-371b-5p, hsa-miR-3144-3p, hsa-miR-627-3p, hsa-miR-936, hsa-miR-519b-5p, hsa-miR-340-3p, hsa-miR-130b-5p, hsa-miR-1179, hsa-miR-6809-3p, hsa-miR-4704-5p, hsa-miR-335-5p, hsa-miR-574-5p, hsa-miR-523-5p, hsa-miR-1180-3p, hsa-miR-151b, hsa-miR-548ag,
hsa-miR-5196-5p, hsa-miR-3122, hsa-miR-484, hsa-miR-8087, hsa-miR-6501-3p, hsa-miR-20b-5p, hsa-miR-5190, hsa-miR-1226-3p, hsa-miR-29b-3p, hsa-miR-4422, hsa-miR-6795-5p, hsa-miR-4300, hsa-miR-487a-3p, hsa-miR-215-5p, hsa-miR-630, hsa-miR-4784, hsa-miR-2355-5p, hsa-miR-518f-5p, hsa-miR-6864-3p, hsa-miR-190a-3p, hsa-miR-4283, hsa-miR-199a-5p, hsa-miR-205-3p, hsa-miR-452-3p, hsa-miR-7106-5p,
hsa-miR-491-5p, hsa-miR-634, hsa-miR-302a-3p, hsa-miR-144-3p, hsa-miR-4433a-3p, hsa-miR-664a-5p, hsa-miR-6862-5p, hsa-miR-3973, hsa-miR-219b-3p, hsa-miR-4735-5p, hsa-miR-3612, hsa-miR-7161-5p, hsa-miR-4647, hsa-miR-345-3p, hsa-miR-9500, hsa-miR-6853-3p, hsa-miR-296-3p, hsa-miR-3929, hsa-miR-17-5p, hsa-miR-324-3p, hsa-miR-1289, hsa-miR-371a-5p, hsa-miR-617, hsa-miR-186-3p, hsa-miR-4732-3p,
hsa-miR-4290, hsa-miR-548au-3p, hsa-miR-4446-5p, hsa-miR-6739-5p, hsa-miR-142-3p, hsa-miR-6832-3p, hsa-miR-1275, hsa-miR-4768-5p, hsa-miR-6511a-5p, hsa-miR-4257, hsa-miR-4722-5p, hsa-miR-4645-5p, hsa-miR-8063, hsa-miR-212-3p, hsa-miR-495-3p, hsa-miR-5691, hsa-miR-365b-5p, hsa-miR-4728-5p, hsa-miR-6738-5p, hsa-miR-3942-5p, hsa-miR-125b-2-3p, hsa-miR-92b-3p, hsa-miR-605-3p, hsa-miR-503-5p, hsa-miR-3942-3p,
hsa-miR-26b-5p, hsa-miR-124-3p, hsa-miR-524-5p, hsa-miR-6883-5p, hsa-miR-513b-5p, hsa-miR-518d-5p, hsa-miR-769-5p, hsa-miR-411-5p, hsa-miR-4787-5p, hsa-miR-377-5p, hsa-miR-4789-5p, hsa-miR-652-5p, hsa-miR-211-3p, hsa-miR-3689d, hsa-miR-29a-3p, hsa-miR-6805-3p, hsa-miR-4695-3p, hsa-miR-7-1-3p, hsa-miR-6779-5p, hsa-miR-4768-3p, hsa-miR-3928-3p, hsa-miR-130a-3p, hsa-miR-548z, hsa-miR-3135b, hsa-miR-6826-3p,
hsa-miR-4310, hsa-miR-4747-5p, hsa-miR-4270, hsa-miR-149-5p, hsa-miR-520d-5p, hsa-miR-24-3p, hsa-miR-197-3p, hsa-miR-211-5p, hsa-miR-4665-5p, hsa-miR-3158-3p, hsa-miR-6770-5p, hsa-miR-4712-3p, hsa-miR-718, hsa-miR-5591-5p, hsa-miR-527, hsa-miR-5584-3p, hsa-miR-4455, hsa-miR-486-5p, hsa-miR-4726-3p, hsa-miR-301b-3p, hsa-miR-6764-5p, hsa-miR-6130, hsa-miR-1277-5p, hsa-miR-188-5p, hsa-miR-382-5p,
hsa-miR-7856-5p, hsa-miR-6754-5p, hsa-miR-1-3p, hsa-miR-3672, hsa-miR-1323, hsa-miR-134-5p, hsa-miR-432-3p, hsa-miR-7977, hsa-miR-4803, hsa-miR-5186, hsa-miR-1292-3p, hsa-miR-5584-5p, hsa-miR-125a-3p, hsa-miR-107, hsa-miR-758-5p, hsa-miR-6079, hsa-miR-216b-3p, hsa-miR-3187-3p, hsa-miR-4325, hsa-miR-377-3p, hsa-miR-330-5p, hsa-miR-4701-5p, hsa-miR-4777-3p, hsa-miR-1248, hsa-miR-1287-5p,
hsa-miR-4520-3p, hsa-miR-6808-5p, hsa-miR-194-5p, hsa-miR-4323, hsa-miR-224-5p, hsa-miR-16-5p, hsa-miR-1303, hsa-miR-302f, hsa-miR-192-5p, hsa-miR-1236-3p, hsa-miR-132-3p, hsa-miR-518e-5p, hsa-miR-33a-5p, hsa-miR-373-3p, hsa-miR-6733-5p, hsa-miR-8071, hsa-miR-200a-5p, hsa-miR-6090, hsa-miR-548o-3p, hsa-miR-6727-3p, hsa-miR-183-5p, hsa-miR-34c-5p, hsa-miR-6505-3p, hsa-miR-450a-1-3p, hsa-miR-5571-5p,
hsa-miR-513c-5p, hsa-miR-6750-5p, hsa-miR-106b-3p, hsa-miR-149-3p, hsa-miR-8077, hsa-miR-4322, hsa-miR-375-3p, hsa-miR-6851-5p, hsa-miR-588, hsa-miR-21-5p, hsa-miR-624-3p, hsa-miR-6734-5p, hsa-miR-4265, hsa-miR-889-5p, hsa-miR-4695-5p, hsa-miR-5006-5p, hsa-miR-4478, hsa-miR-4723-5p, hsa-miR-3658, hsa-miR-181b-5p, hsa-miR-6747-3p, hsa-miR-205-5p, hsa-miR-10b-5p, hsa-miR-4295, hsa-miR-548t-3p,
hsa-miR-302d-5p, hsa-miR-96-5p, hsa-miR-1304-3p, hsa-miR-3157-3p, hsa-miR-4662b, hsa-miR-3139, hsa-miR-4256, hsa-miR-196b-5p, hsa-miR-92a-2-5p, hsa-miR-3652, hsa-miR-548c-3p, hsa-miR-6504-3p, hsa-miR-5011-5p, hsa-miR-193b-3p, hsa-miR-6821-3p, hsa-miR-214-3p, hsa-miR-4676-5p, hsa-miR-615-3p, hsa-miR-200b-3p, hsa-miR-548ac, hsa-miR-494-5p, hsa-miR-548av-3p, hsa-miR-522-5p, hsa-miR-920, hsa-miR-4327,
hsa-miR-548aa, hsa-miR-6807-5p, hsa-miR-449b-5p, hsa-miR-361-3p, hsa-miR-23b-3p, hsa-miR-33a-3p, hsa-miR-766-3p, hsa-miR-650, hsa-miR-126-3p, hsa-miR-7845-5p, hsa-miR-3622b-5p, hsa-miR-1182, hsa-miR-4673, hsa-miR-6757-5p, hsa-miR-1233-5p, hsa-miR-545-3p, hsa-miR-4436b-5p, hsa-miR-4791, hsa-let-7e-3p, hsa-miR-3149, hsa-miR-130b-3p, hsa-miR-4280, hsa-miR-6088, hsa-miR-3679-5p, hsa-miR-18a-3p,
hsa-miR-7109-5p, hsa-miR-1255a, hsa-miR-6516-3p, hsa-miR-135a-3p, hsa-miR-6780b-5p, hsa-miR-6887-5p, hsa-miR-1250-3p, hsa-miR-6721-5p, hsa-miR-744-3p, hsa-miR-514b-5p, hsa-miR-3622a-3p, hsa-miR-1237-3p, hsa-miR-6512-3p, hsa-miR-6768-5p, hsa-miR-4715-3p, hsa-miR-425-5p, hsa-miR-6132, hsa-miR-95-5p, hsa-miR-1910-3p, hsa-miR-20a-3p, hsa-miR-6077, hsa-miR-3116, hsa-miR-640, hsa-miR-4277, hsa-miR-4779,
hsa-miR-597-5p, hsa-miR-3617-5p, hsa-miR-141-3p, hsa-miR-218-5p, hsa-miR-6843-3p, hsa-miR-1183, hsa-miR-6781-3p, hsa-miR-891a-3p, hsa-miR-10a-5p, hsa-miR-769-3p, hsa-let-7e-5p, hsa-miR-708-5p, hsa-miR-7157-5p, hsa-miR-4510, hsa-miR-590-3p, hsa-miR-526a-5p, hsa-miR-628-5p, hsa-miR-616-5p, hsa-miR-508-5p, hsa-miR-20a-5p, hsa-miR-6780a-5p, hsa-miR-7110-3p, hsa-miR-1307-3p, hsa-miR-520h, hsa-miR-6771-3p,
hsa-miR-4433b-3p, hsa-miR-129-5p, hsa-miR-4751, hsa-miR-522-3p, hsa-miR-519a-3p, hsa-miR-8085, hsa-miR-29a-5p, hsa-miR-5000-3p, hsa-miR-548bb-3p, hsa-miR-200c-5p, hsa-miR-4710, hsa-miR-4793-3p, hsa-miR-29c-3p, hsa-miR-4670-3p, hsa-miR-607, hsa-miR-328-3p, hsa-miR-103a-3p, hsa-miR-6873-3p, hsa-miR-5007-5p, hsa-miR-3138, hsa-miR-3675-5p, hsa-miR-1305, hsa-miR-1827, hsa-miR-6867-5p, hsa-miR-4786-5p,
hsa-miR-7112-3p, hsa-miR-31-5p, hsa-miR-892c-3p, hsa-miR-7-2-3p, hsa-miR-153-5p, hsa-miR-4729, hsa-miR-6731-5p, hsa-miR-4425, hsa-miR-8485, hsa-miR-429, hsa-miR-1279, hsa-miR-4671-3p, hsa-miR-130a-5p, hsa-miR-26a-5p, hsa-miR-4271, hsa-miR-1915-3p, hsa-miR-25-3p, hsa-miR-767-5p, hsa-miR-759, hsa-miR-4450, hsa-miR-190b-5p, hsa-miR-4773, hsa-miR-6089, hsa-miR-519c-5p, hsa-miR-6836-5p,
hsa-miR-6828-5p, hsa-miR-143-3p, hsa-miR-26a-1-3p, hsa-miR-1281, hsa-miR-638, hsa-miR-142-5p, hsa-miR-5010-5p, hsa-miR-548h-3p, hsa-miR-2392, hsa-miR-4722-3p, hsa-miR-34a-5p, hsa-miR-4319, hsa-miR-3613-3p, hsa-miR-6877-5p, hsa-miR-3124-3p, hsa-miR-485-5p, hsa-miR-3201, hsa-miR-6884-5p, hsa-miR-4296, hsa-miR-4474-5p, hsa-miR-548as-3p, hsa-miR-4483, hsa-miR-6868-3p, hsa-miR-655-3p, hsa-miR-18a-5p,
hsa-miR-367-3p, hsa-miR-1825, hsa-miR-27a-5p, hsa-miR-4328, hsa-miR-548ba, hsa-miR-194-3p, hsa-miR-1286, hsa-miR-1273h-5p, hsa-miR-7-5p, hsa-miR-17-3p, hsa-miR-595, hsa-miR-6858-5p, hsa-miR-4756-5p, hsa-miR-1227-5p, hsa-miR-6766-5p, hsa-miR-3913-5p, hsa-miR-548ai, hsa-miR-6745, hsa-miR-186-5p, hsa-miR-4661-3p, hsa-miR-30c-1-3p, hsa-miR-449b-3p, hsa-miR-6513-5p, hsa-miR-6870-5p, hsa-miR-3152-3p,
hsa-miR-592, hsa-miR-520c-5p, hsa-miR-888-3p, hsa-miR-28-5p, hsa-miR-1206, hsa-miR-379-3p, hsa-miR-2276-3p, hsa-miR-2117, hsa-miR-6848-3p, hsa-miR-6797-5p, hsa-miR-4470, hsa-miR-498-5p, hsa-miR-7705, hsa-miR-5787, hsa-miR-4708-5p, hsa-miR-6849-3p, hsa-miR-216a-3p, hsa-miR-891b, hsa-miR-1247-3p, hsa-miR-106a-5p, hsa-miR-6790-3p, hsa-miR-548at-5p, hsa-miR-520g-3p, hsa-miR-6727-5p, hsa-miR-7515,
hsa-miR-199b-5p, hsa-miR-19a-3p, hsa-miR-4272, hsa-miR-34a-3p, hsa-miR-299-3p, hsa-miR-4505, hsa-miR-138-5p, hsa-miR-4524a-5p, hsa-miR-30b-5p, hsa-miR-3934-5p, hsa-miR-4640-5p, hsa-miR-4526, hsa-miR-6778-5p, hsa-miR-27b-5p, hsa-miR-23a-3p, hsa-miR-3666, hsa-miR-6778-3p, hsa-miR-608, hsa-miR-3153, hsa-miR-5690, hsa-miR-488-3p, hsa-miR-6783-5p, hsa-miR-4457, hsa-miR-2278, hsa-miR-152-3p,
hsa-miR-449a, hsa-miR-128-2-5p, hsa-miR-4699-5p, hsa-miR-625-5p, hsa-miR-4678, hsa-miR-324-5p, hsa-miR-454-3p, hsa-miR-193a-3p, hsa-miR-6819-3p, hsa-miR-4525, hsa-miR-519d-3p, hsa-miR-200a-3p, hsa-miR-3184-5p, hsa-miR-744-5p, hsa-miR-221-3p, hsa-miR-372-5p, hsa-miR-3944-5p, hsa-miR-4512, hsa-miR-646, hsa-miR-4744, hsa-miR-1914-3p, hsa-miR-7154-5p, hsa-miR-3671, hsa-miR-4755-3p, hsa-miR-4659b-3p,
hsa-miR-5007-3p, hsa-miR-6127, hsa-miR-4726-5p, hsa-miR-3199, hsa-miR-4775, hsa-miR-4524a-3p, hsa-miR-218-2-3p, hsa-miR-665, hsa-miR-301a-5p, hsa-miR-4766-3p, hsa-miR-2467-3p, hsa-miR-4672, hsa-miR-3202, hsa-miR-3915, hsa-miR-4482-3p, hsa-miR-455-3p, hsa-miR-4305, hsa-miR-648, hsa-miR-4424, hsa-miR-4641, hsa-miR-4524b-5p, hsa-miR-887-5p, hsa-miR-3646, hsa-miR-8060, hsa-miR-4477a,
hsa-miR-3940-3p, hsa-miR-4727-3p, hsa-miR-454-5p, hsa-miR-32-5p, hsa-miR-96-3p, hsa-miR-148b-3p, hsa-miR-6741-3p, hsa-miR-5583-3p, hsa-miR-4253, hsa-miR-4426, hsa-miR-504-3p, hsa-miR-1178-3p, hsa-miR-3663-5p, hsa-miR-877-5p, hsa-miR-153-3p, hsa-miR-1255b-5p, hsa-miR-4778-3p, hsa-miR-6165, hsa-miR-548d-5p, hsa-miR-486-3p, hsa-miR-6842-3p, hsa-miR-6826-5p, hsa-miR-6788-5p, hsa-miR-4750-3p, hsa-miR-4485-5p,
hsa-miR-92a-1-5p, hsa-miR-520c-3p, hsa-miR-6510-5p, hsa-miR-5681a, hsa-miR-4786-3p, hsa-miR-4794, hsa-miR-1224-3p, hsa-miR-6785-5p, hsa-miR-1227-3p, hsa-miR-216a-5p, hsa-miR-5582-5p, hsa-miR-892c-5p, hsa-miR-518c-3p, hsa-miR-941, hsa-miR-5194, hsa-miR-26a-2-3p, hsa-miR-6817-3p, hsa-miR-7108-3p, hsa-miR-320a-3p, hsa-miR-1293, hsa-miR-1915-5p, hsa-miR-518a-5p, hsa-miR-584-5p, hsa-miR-4487, hsa-miR-505-5p,
hsa-miR-1229-3p, hsa-miR-764, hsa-miR-6847-5p, hsa-miR-30c-2-3p, hsa-miR-4279, hsa-miR-143-5p, hsa-miR-411-3p, hsa-miR-641, hsa-miR-548d-3p, hsa-miR-383-3p, hsa-miR-6857-5p, hsa-miR-1321, hsa-let-7b-5p, hsa-miR-4703-5p, hsa-miR-4441, hsa-miR-424-5p, hsa-miR-4777-5p, hsa-miR-302b-5p, hsa-miR-4269, hsa-miR-877-3p, hsa-miR-4725-3p, hsa-miR-553, hsa-miR-5693, hsa-miR-6131, hsa-miR-552-5p,
hsa-miR-889-3p, hsa-miR-4668-5p, hsa-miR-6878-5p, hsa-miR-370-5p, hsa-miR-4435, hsa-miR-4638-5p, hsa-miR-3650, hsa-miR-5698, hsa-miR-6890-3p, hsa-miR-6833-3p, hsa-miR-3679-3p, hsa-miR-335-3p, hsa-miR-4472, hsa-miR-6086, hsa-miR-7853-5p, hsa-miR-301a-3p, hsa-miR-181d-5p, hsa-miR-520d-3p, hsa-miR-151a-5p, hsa-miR-519c-3p, hsa-miR-93-5p, hsa-miR-150-5p, hsa-miR-3660, hsa-miR-6499-3p, hsa-miR-4436a,
hsa-miR-30b-3p, hsa-miR-3689a-3p, hsa-miR-1249-5p, hsa-miR-6895-5p, hsa-miR-2115-5p, hsa-miR-8052, hsa-miR-3681-3p, hsa-miR-155-3p, hsa-miR-6893-5p, hsa-miR-3912-5p, hsa-miR-376a-5p, hsa-miR-3605-5p, hsa-miR-4645-3p, hsa-miR-6516-5p, hsa-miR-190a-5p, hsa-miR-195-5p, hsa-miR-603, hsa-miR-6074, hsa-miR-5006-3p, hsa-miR-6877-3p, hsa-miR-15a-5p, hsa-miR-328-5p, hsa-miR-3622b-3p, hsa-miR-331-3p, hsa-miR-6845-5p,
hsa-miR-6768-3p, hsa-miR-6885-3p, hsa-miR-4298, hsa-miR-363-5p, hsa-miR-7111-5p, hsa-miR-548s, hsa-miR-7973, hsa-miR-1301-3p, hsa-miR-338-3p, hsa-miR-1207-3p, hsa-miR-4653-3p, hsa-miR-122-5p, hsa-miR-563, hsa-miR-30a-5p, hsa-miR-7106-3p, hsa-miR-4739, hsa-miR-6869-5p, hsa-miR-1278, hsa-miR-940, hsa-miR-6715b-5p, hsa-miR-3133, hsa-miR-373-5p, hsa-miR-7151-3p, hsa-miR-543, hsa-miR-6799-5p,
hsa-miR-376a-2-5p, hsa-miR-4689, hsa-miR-125a-5p, hsa-miR-4495, hsa-miR-511-3p, hsa-miR-6765-3p, hsa-miR-6866-3p, hsa-miR-365a-5p, hsa-miR-4700-3p, hsa-miR-182-5p, hsa-miR-181c-5p, hsa-miR-1197, hsa-miR-208b-5p, hsa-miR-519a-5p, hsa-miR-548u, hsa-miR-505-3p, hsa-miR-4770, hsa-miR-2861, hsa-miR-6822-5p, hsa-miR-217-5p, hsa-miR-4660, hsa-miR-3127-5p, hsa-miR-548ap-3p, hsa-miR-5047, hsa-miR-4311,
hsa-miR-6762-5p, hsa-miR-6883-3p, hsa-miR-380-5p, hsa-miR-5197-5p, hsa-miR-6838-5p, hsa-miR-6512-5p, hsa-miR-6134, hsa-miR-4659a-3p, hsa-miR-6885-5p, hsa-miR-433-3p, hsa-miR-106a-3p, hsa-miR-5187-5p, hsa-miR-4662a-5p, hsa-miR-4447, hsa-miR-152-5p, hsa-miR-4682, hsa-miR-378a-5p, hsa-miR-9-5p, hsa-miR-3689c, hsa-miR-6835-3p, hsa-miR-487b-3p, hsa-miR-1185-5p, hsa-miR-200c-3p, hsa-miR-124-5p, hsa-miR-494-3p,
hsa-miR-9-3p, hsa-miR-125b-5p, hsa-miR-623, hsa-miR-302c-5p, hsa-miR-6720-5p, hsa-miR-128-1-5p, hsa-miR-363-3p, hsa-miR-4489, hsa-miR-4509, hsa-miR-4493, hsa-miR-4755-5p, hsa-miR-148a-3p, hsa-miR-101-3p, hsa-miR-6787-3p, hsa-miR-1302, hsa-miR-4276, hsa-miR-2682-3p, hsa-miR-4517, hsa-miR-6515-3p, hsa-miR-6875-3p, hsa-miR-105-5p, hsa-miR-224-3p, hsa-miR-208a-5p, hsa-miR-4656, hsa-miR-185-3p,
hsa-miR-181a-5p
